# Mllt10

Organism: Mus musculus
Source: miEAA, miRTarBase mature

microRNAs (3):
mmu-miR-340-5p, mmu-miR-190a-5p, mmu-miR-7b-5p
